Organism: Homo sapiens
Source: ChEA3 tissue library, muscle
Content: genes co-expressed with the factor in samples of this tissue

Co-expressed genes (300):
ARB2A, PTGFR, KCTD3, MOB1A, DSEL, CD109, TBC1D19, RAB8B, SLC44A1, TBC1D5, CCNG2, CD63, APPBP2, GCNT1, BNIP3L, STAT2, CTSO, TWF1, IRAK4, PARP4, CLMP, ZDHHC20, APH1B, CCBE1, LPAR1,
EVC, SPTLC1, CDK19, PSEN1, VPS4B, STIM2, GNS, ACAP2, DOCK1, SACM1L, VIM, RALGPS2, APPL2, DZIP1, FAM111A, PDCD4, PDGFC, SPRED1, EXOC1, KLHL9, RAP1GDS1, EVC2, ANKRD13A, TMX1, MAN2A1,
ATL3, TRAM1L1, ARFIP1, TWSG1, PXK, ADAM9, TWIST1, SMIM3, SGCE, IQGAP1, RP11-100G15.7, XRN2, TM9SF3, PLEKHA2, CNOT8, SPIDR, MAP3K5, TCF12, DPYD, TBC1D2B, CARHSP1, B3GNT9, PIP4K2A, VPS41, C14orf132,
KLHL36, RAB22A, SEC22C, IFT80, OLFML3, TMEM123, TMEM248, SLC9D1, SNAI2, CHN1, HPS3, RETREG2, EHBP1, PCDH18, C4orf46, VANGL1, SMAD5, GASK1B, KANK2, ARL15, LMNA, BBX, RAB23, VGLL3, TASOR,
CREBL2, DYNC2H1, SNX14, AC009237.17, AC009238.7, CCDC89, CNN3, SOAT1, LHFPL2, TBC1D16, RECQL, GLCE, PCDHB7, CD164, PRKD1, STK17B, ADAM17, SLC39A9, FAM114A1, LRIG3, CFAP97, HEXB, SLC71A1, SPART, WASHC4,
MIS18BP1, TRAM1, MANEA, PGRMC1, ATP6V1A, DNAJB14, CAPZA1, ADAM10, GNB4, TXLNA, LAYN, ERLIN1, WDR19, COPB1, TSHZ3, DDR2, CYFIP1, GALNT5, GOLPH3, SYT11, CMTM6, MAN1A2, MVP, CYBRD1, LPIN2,
C1GALT1, TMX3, NIBAN2, STAT6, SLC2A10, ADH5, CEPT1, RRAS2, CEP164, SPIN1, LRP11, SERINC3, TSPAN5, DDX50, ARHGAP12, SCRN1, PDS5A, KDSR, PPM1M, LDAH, CPNE3, BBS12, CHD3, AZI2, EIF2AK4,
TBC1D12, ELF1, MOXD1, SCARB2, WDR11, GLYATL2, MYO1D, GDI2, SLC9A9, PDCD6IP, TMOD3, SDCBP, EEF1A1, SNX6, DHFR2, MYOF, RPE, NIPAL2, FUCA2, FKBP9, NOTCH2, DNAJC14, ATL1, SMARCD2, HSD3B7,
MME, RAP2B, EPS8, IL10RB, ASB7, CLTC, UHMK1, SP3, TCTN3, ATP8B2, CDC50A, ANTXR2, CMTR2, FAF2, CORO1C, PI4K2B, KYAT3, VKORC1, PPP4R3B, PLEKHO2, RASA1, P4HA2, CD44, FNDC3A, SFXN3,
SNX18, JAM3, CDC25B, CRTAP, SUMF1, CAND1, ARFGAP3, PIGK, ETAA1, PTPRG, FRMD6, TRIQK, AP3S1, AKAP12, TMEM47, CRK, ERO1A, BBS10, UBXN7, PAFAH1B2, MAP3K12, LAMP1, NAB2, CNOT12, TULP3,
SLC66A3, MYO1E, DPY19L1, ZNF395, S100A6, AQR, PRKAA1, ELMOD2, SMARCAD1, ZBTB41, IFI16, ZMPSTE24, GNAI3, ESYT2, PRMT2, RP2, XPC, TGFBR2, ATP2B1, PTGER2, GLT8D1, ZKSCAN1, AK5, ARHGEF28, DNAJC13,
IFNAR1, RNF24, BBS7, SEPTIN10, AP3B1, SNX33, HSD17B11, TCP11L1, YPEL4, STX2, SLC71A2, DSE, GTF2E2, PCDHGC3, KITLG, TDP1, CAV1, BBS9, TRAM2, ESPNL, SGPP1, CAPN5, TRIM59, TMED10, BCAT1

Transcription factor: RBPJ (recombination signal binding protein for immunoglobulin kappa J region)
